Organism: Gallus gallus
Source: Gene Ontology annotations
Aspect: cellular component
Evidence codes: IBA biological aspect of ancestor; IEA electronic annotation

Genes annotated directly (2):
- PSMD14 (proteasome 26S subunit, non-ATPase 14): part of, IBA; IEA
- SHFM1 (split hand/foot malformation (ectrodactyly) type 1): part of, IEA

Genes annotated directly: part of, IBA (8):
- PSMD3 (proteasome 26S subunit, non-ATPase 3)
- PSMD6 (proteasome 26S subunit, non-ATPase 6)
- PSMD13 (proteasome 26S subunit, non-ATPase 13)
- PSMD12 (proteasome 26S subunit, non-ATPase 12)
- PSMD8 (proteasome 26S subunit, non-ATPase 8)
- ADRM1 (adhesion regulating molecule 1)
- PSMD7 (proteasome 26S subunit, non-ATPase 7)
- PSMD11 (proteasome 26S subunit, non-ATPase 11)

GO term: proteasome regulatory particle, lid subcomplex
The subcomplex of the proteasome regulatory particle that forms the peripheral lid, which is added on top of the base subcomplex.
Identifier: GO:0008541
Parent terms: is a protein-containing complex; part of proteasome regulatory particle
